Sciurus niger: curated Gene Ontology annotations
Source: UniProt-GOA
Evidence codes: ISS sequence or structural similarity

mitochondrial inner membrane (cellular component, GO:0005743)
- MT-CYB (Cytochrome b): located in, ISS
